# GO0016049 cell growth

Organism: Rattus norvegicus
Source: miEAA, miRWalk GO mature

microRNAs (10):
- rno-miR-338-3p
- rno-miR-125a-5p
- rno-miR-664-3p
- rno-miR-29b-3p
- rno-miR-132-3p
- rno-miR-1-3p
- rno-miR-16-5p
- rno-miR-292-5p
- rno-miR-15b-5p
- rno-miR-290
